D-glucose transmembrane transporter activity
Homo sapiens, Gene Ontology annotations

Enables the transfer of the D-enantiomer of the hexose monosaccharide glucose from one side of a membrane to the other.

Identifier: GO:0055056
Parent terms: is a hexose transmembrane transporter activity
Child terms with annotated genes: D-glucose:proton symporter activity (2); D-glucose:sodium symporter activity (7); D-glucose uniporter activity (1)
Aspect: molecular function
Evidence codes: IBA biological aspect of ancestor; IDA direct assay; IEA electronic annotation; IMP mutant phenotype; ISS sequence or structural similarity; NAS non-traceable author statement; TAS traceable author statement

Genes annotated directly (16):
- SLC2A9 (solute carrier family 2 member 9): enables, IDA (occurs in plasma membrane) PMID:18842065; IBA; IEA
- SLC5A2 (solute carrier family 5 member 2): enables, IDA (has input D-glucose; has target start location external side of plasma membrane; has target end location cytoplasmic side of membrane) PMID:20980548
- PPBP (pro-platelet basic protein): enables, TAS PMID:4005226
- SLC2A12 (solute carrier family 2 member 12): enables, TAS; IBA
- SLC2A14 (solute carrier family 2 member 14): enables, IDA PMID:28971850; IEA; IBA
- SLC2A11 (solute carrier family 2 member 11): enables, IDA PMID:11583593; IDA PMID:12175779; IDA (occurs in plasma membrane) PMID:17710649; IBA; 1 more
- SLC2A2 (solute carrier family 2 member 2): enables, IDA PMID:23396969; IDA PMID:28083649; IDA PMID:29548810; TAS PMID:8027028; 3 more
- SLC2A8 (solute carrier family 2 member 8): enables, TAS PMID:10671487; TAS; ISS; IBA; 1 more
- SLC2A3 (solute carrier family 2 member 3): enables, TAS PMID:1695905; IDA PMID:26176916; IDA (occurs in plasma membrane) PMID:8457197; IEA; 1 more
- SLC2A5 (solute carrier family 2 member 5): enables, TAS PMID:1695905; IBA
- SLC2A7 (solute carrier family 2 member 7): enables, IDA PMID:29548810; IBA
- SLC2A1 (solute carrier family 2 member 1): enables, IMP (has input 3-O-methyl-D-glucose; occurs in erythrocyte; part of D-glucose import across plasma membrane) PMID:10227690; IMP (occurs in erythrocyte; has input 3-O-methyl-D-glucose; part of D-glucose import across plasma membrane) PMID:1714544; IDA PMID:18245775; IMP PMID:21791420; 7 more
- SLC5A1 (solute carrier family 5 member 1): enables, IDA (has input D-glucose; has target start location external side of plasma membrane; has target end location cytoplasmic side of membrane) PMID:20980548; IDA (has target start location external side of plasma membrane; has target end location cytoplasmic side of membrane) PMID:26945065
- SLC2A4 (solute carrier family 2 member 4): enables, IDA PMID:25004245; TAS PMID:2649253; IDA PMID:42198427; IEA; 2 more
- SLC2A6 (solute carrier family 2 member 6): enables, NAS PMID:10970791; TAS; ISS
- SLC2A10 (solute carrier family 2 member 10): enables, IDA (has input 2-deoxy-D-glucose; has target start location external side of plasma membrane; has target end location cytoplasmic side of plasma membrane) PMID:11592815; TAS; IBA

Shown not to apply (3):
- SLC2A9 : enables, IDA PMID:28083649
- SLC2A7 : enables, IDA PMID:28083649
- SLC2A6 : enables, IDA PMID:30431159

Complexes and other annotated entities (2):
- Glucose transporter complex 1: enables, IDA PMID:1429721
- SGLT2-MAP17 glucose cotransporter complex: enables, IDA PMID:37217492

Further genes annotated to more specific terms (7):
- SLC5A9 (solute carrier family 5 member 9)
- A0ABB0MV19
- SLC60A2 (solute carrier family 60 member 2)
- SLC5A3 (solute carrier family 5 member 3)
- SLC5A11 (solute carrier family 5 member 11)
- SLC45A1 (solute carrier family 45 member 1)
- SLC45A2 (solute carrier family 45 member 2)
